# pre-autophagosomal structure

Organism: Homo sapiens
Source: Harmonizome dataset COMPARTMENTS Text-mining Protein Localization Evidence Scores
Set type: cellular component
Association: protein-cellular component associations from automated text-mining of biomedical literature
Measurement: association by text-mining

A punctate structure localized in the vicinity of the vacuole that is required for the formation of autophagosomes. (Gene Ontology, GO_0000407)

Genes (99):
ULK1 WIPI1 ATG16L1 WIPI2 RB1CC1 ATG12 ATG5 ATG14 UVRAG ATG101 ACBD5 ATG2A STX17 ATG3 ZFYVE1 PIK3C3 TECPR1 BECN1 RAB33B RAB1A NRBF2 GABARAP ATG4B PIK3R4 ATG13
RAB33A NBR1 ATG9A ATG16L2 ULK2 ATG7 SQSTM1 TBC1D17 RUBCN ATG2B ASS1 VMP1 MTMR14 TBC1D15 STX12 MAP1LC3C ATG4A RALB VAMP8 SNX18 CPNE1 DOK3 NUAK1 TRAPPC2 PDCD1LG2
LIN9 MTOR SMOX CALCOCO2 VPS53 AMBRA1 RAB24 SH3GLB1 VPS52 YWHAZ AMPH GABARAPL2 MAP1LC3A PI3 TRAPPC10 ATG4C VPS54 TRAPPC9 IGKV3-20 LGALS8 CYTH1 PEG3 TARS1 MEOX2 GABARAPL1
TNK2 MAP4 MAP1LC3B KCNJ4 EDEM1 CHMP2B BRWD1 PEX6 ASNS PEX3 PAOX GCG OPTN PEX1 RFXANK KCNQ2 MAP2 IGF2R ACP3 MAPT SRPX2 MEA1 HSPE1 TFEB
